35 iModulon
Methylotuvimicrobium buryatense 5GB1, iModulonDB, dataset modulome

Category: Uncharacterized
Method: independent component analysis of an RNA expression compendium
Expression variance explained: 0.53%

Member genes:
- EQU24_RS03455: hypothetical protein
- EQU24_RS05420: biopolymer transporter ExbD [Intracellular trafficking, secretion, and vesicular transport]
- EQU24_RS09095: hypothetical protein
- EQU24_RS10680: IS4 family transposase [Replication, recombination and repair]
- EQU24_RS14480: DUF3096 domain-containing protein [Function unknown]
- EQU24_RS14930: hypothetical protein
- EQU24_RS16375: hypothetical protein
- EQU24_RS20320: DUF2442 domain-containing protein [Function unknown]
- EQU24_RS20610: ISAs1 family transposase [Replication, recombination and repair]
- EQU24_RS21260: hypothetical protein
